Organism: Homo sapiens
Source: Orphanet rare diseases and associated genes

Associated genes (1):
- IGFALS (insulin like growth factor binding protein acid labile subunit): disease-causing germline mutation(s), PMID:21396577

Disease: Short stature due to primary acid-labile subunit deficiency
A rare growth hormone insensitivity syndrome characterized by moderate postnatal growth delay, markedly low circulating levels of insulin-like growth factor 1 (IGF-1) and insulin-like growth factor binding protein 3 (IGFBP-3), normal response to growth hormone stimulation test, and insulin insensitivity marked by normal glucose levels and hyperinsulinemia. Additional findings may include subnormal IGF-2, IGFBP-1 and IGFBP-2 levels, as well as microcephaly, delayed puberty and bone maturation, and reduced bone mineral density in some cases.
Identifier: ORPHA:140941
Parent terms: is a Growth hormone insensitivity syndrome
